# DNA demethylation (GO:0080111)

Organism: Mus musculus
Source: miEAA, GO Annotations indirect mature

microRNAs (65):
mmu-miR-297a-5p mmu-miR-3473c mmu-miR-679-3p mmu-miR-295-5p mmu-miR-466d-5p mmu-miR-466j mmu-miR-30b-5p mmu-miR-374b-5p mmu-miR-669m-5p mmu-miR-672-5p mmu-miR-466i-3p mmu-miR-129-1-3p mmu-miR-297c-5p mmu-miR-466n-5p mmu-miR-297b-5p mmu-miR-7a-5p mmu-miR-3085-3p mmu-miR-19a-3p mmu-miR-362-3p mmu-miR-19b-3p mmu-miR-129-2-3p mmu-miR-329-3p mmu-miR-466m-5p mmu-miR-155-5p mmu-miR-369-3p
mmu-miR-466d-3p mmu-miR-6908-3p mmu-miR-410-3p mmu-miR-3064-5p mmu-miR-297b-3p mmu-miR-466k mmu-miR-3970 mmu-miR-1971 mmu-miR-29b-3p mmu-miR-1942 mmu-miR-466q mmu-miR-149-5p mmu-miR-344e-3p mmu-miR-294-5p mmu-miR-181b-5p mmu-miR-875-3p mmu-miR-511-3p mmu-miR-466b-5p mmu-miR-5127 mmu-miR-1981-5p mmu-miR-1896 mmu-miR-466a-3p mmu-miR-466h-5p mmu-miR-466i-5p mmu-miR-291a-3p
mmu-miR-29a-3p mmu-miR-350-3p mmu-miR-466l-3p mmu-miR-150-5p mmu-miR-344d-3p mmu-miR-466o-5p mmu-miR-343 mmu-miR-1931 mmu-miR-466e-3p mmu-miR-466f-3p mmu-miR-466l-5p mmu-miR-467g mmu-miR-466c-5p mmu-miR-669c-3p mmu-miR-467f
